Organism: Drosophila melanogaster
Source: Gene Ontology annotations
Aspect: biological process
Evidence codes: IMP mutant phenotype

Genes annotated directly (3):
- gcm (glial cells missing): involved in, IMP PMID:10934018; IMP PMID:11262244; IMP PMID:28051179; IMP PMID:7553844
- N (Notch): involved in, IMP PMID:11262238; IMP PMID:11262244; IMP PMID:11973271
- spen (split ends): involved in, IMP PMID:10959845

GO term: glial cell fate determination
The cell fate determination process in which a cell becomes capable of differentiating autonomously into a glial cell regardless of its environment; upon determination, the cell fate cannot be reversed.
Identifier: GO:0007403
Parent terms: is a cell fate determination; part of glial cell fate commitment
